Disease: Autosomal recessive spastic paraplegia type 70
Species: Homo sapiens
Database: Orphanet rare diseases and associated genes
Description: Autosomal recessive spastic paraplegia type 70 is a very rare, complex subtype of hereditary spastic paraplegia that presents in infancy with delayed motor development (i.e. crawling, walking) and is characterized by lower limb spasticity, increased deep tendon reflexes, extensor plantar responses, impaired vibratory sensation at ankles, amyotrophy and borderline intellectual disability. Additional signs may include gait disturbances, Achilles tendon contractures, scoliosis and cerebellar abnormalities.
Identifier: ORPHA:401835
Parent terms: is a Autosomal recessive complex spastic paraplegia

Associated genes (1):
- MARS1 (methionyl-tRNA synthetase 1): disease-causing germline mutation(s), PMID:24482476
